Gene list: GOBP_SMALL_MOLECULE_METABOLIC_PROCESS
Species: Mus musculus
Database: MSigDB 2026.2.Mm, GO biological process
Description: small molecule metabolic process
Exact source: GO:0044281

Members (1808):
Inhba, Ido1, Adra1b, Pde9a, Fgl1, Acsbg1, Atf4, Cyp3a11, Cyp4f15, Mccc1, Cbs, Nudt9, Prkaa1, Ampd3, Prg3, Idh3g, Sptlc2, Pfas, Nudt8, Adcy10, Slc16a9, Lcn5, Il4i1, Arnt, Coq8a,
Pon2, Acsl4, Hif1a, Abhd2, Oas1c, Hmgcl, Bphl, Dhdds, Myh6, Igf1, Lpgat1, Eno4, Bmp2, Mtch2, Retsat, Scd4, Npl, Scarb1, Ptgs1, D2hgdh, Aldh3b2, Mbtps1, Dao, Mcrip2, Mthfd2l,
Ndufab1, Mup5, Gulo, Cpt2, Acmsd, Nr0b1, Oas1d, Mup11, Pla2g10, Bckdk, Mgll, Mup1, Pofut1, Pcbd1, Hsd17b6, Npr3, Ndufs1, Nudt1, Ogdhl, Mtrr, Igfbp3, Entpd4, Pparg, Glyat, Mecr,
Irs2, Nme3, Abcg1, Nme6, Tmsb4x, Pccb, Acacb, Cyp2d22, Rdh1, Mif, Alpi, G6pd2, Them4, Ugt2a2, Adss1, Adh7, Atp7a, Urah, Acot10, Slc27a6, Cyp1a2, Slc16a3, Bhmt2, Adipoq, Ppat,
Nit2, Plin5, Src, Apoc2, Agxt2, mt-Nd5, Fis1, Shmt1, Cyp2c69, Nfkb1, Myof, Abcg4, Vnn3, Crym, Prdx4, Slc27a2, Padi3, Aloxe3, Fahd2a, Akr1b1, Ddah1, Cyp2c68, Mfn1, Dmgdh, Pm20d1,
Tgfb1, Hddc2, Slc25a11, Clpx, Cacna1a, Gdpd3, Gucy2e, Nme5, Il1b, Fabp1, Cyp2c40, Pycr1, Pla2g2f, Egr1, Adal, Aldh5a1, Acot8, Plb1, Gk, Kdm1a, Mrps36, Cln3, Snca, Elovl1, Eci3,
Adcy2, Mas1, Hsd17b3, Arv1, Myh8, Slc25a10, Pdp1, Ephx2, Gpx4, Slc35a1, Soat1, Thap4, Pik3r1, Fhit, Prkaca, Papss2, Car5a, Pla2g4a, Aplp2, Mthfs, Hmgcll1, Tkt, Plin3, Kpnb1, Klhl25,
Fdx2, Supt20, Fads2b, Suclg1, Prps1, Atp1a2, Cd320, Gm6993, Ttc39b, Sox9, Asns, Snai1, Sorbs1, Abca1, Plcg1, Acsm3, Stk11, Galm, Alox15, Nudt11, Col6a1, Akr1cl, Ndufs4, Ran, Cyp26b1,
Cad, Enpp4, Cyp2c39, Bco2, Hnf4a, Hadha, Apoa1, Rpe65, Ndufa9, Ucp3, Mme, Atp5f1e, Slc27a3, Hagh, Abhd3, Ifng, Aldh1a2, Gpx1, Ech1, Isyna1, Pdpn, Adh1, Sirt7, Ndufb9, Erlin2,
Rd3, Cyp27b1, Gcsh, Plcb1, Nudt4, Hspa1a, Lhcgr, Tymp, Coq8b, Fads3, Coq3, Acaa1a, Coasy, Slc1a3, Cyp2c70, Gucy2g, Cyp1b1, Apod, Sesn2, Pctp, Ranbp2, Dpyd, Hmgcr, Mtr, Tkfc,
Ndufa7, Nme1, Ces1g, Pdx1, Mlst8, Cyp4v3, Gm1110, Ldhb, Dagla, Rnaseh2b, Mup3, Apoa5, Per2, Hsd17b10, Me3, Pfkfb4, Coq6, Abcd4, Glud1, Cyp2j13, Alox12b, Acaca, Hspa1b, Ptges, Srd5a3,
Myh9, Gldc, Rfk, Gnai1, Gch1, Tox4, Trib3, Aprt, Prodh, Rrm2b, Gck, Ephx1, Ndufa5, Asrgl1, Uap1l1, Mapk9, Pgp, Nqo2, Rbks, 1700009N14Rik, Nppc, Cth, Sult2a1, Rhoa, P4hb,
Tnfrsf1a, Galk1, Aqp8, Shpk, Akr1c19, Atp2b2, Pank2, Ugt2a1, Naaa, Lbr, Adcy8, Slc25a44, Dtymk, Akr1b10, Alox12, Fam210b, Pde1a, Gpd2, Tet2, Ip6k1, Prpsap2, Coq5, Guk1, Acnat2, Nt5c1a,
Atp5mc3, Cyp7b1, Gnb3, Cdk1, Abcg2, Etfb, Lrat, Pgk2, Usp7, Lpin2, Ndufa13, Sdr16c5, Acot1, Ltc4s, Cyp46a1, Acbd7, Zbtb7a, Akr1c21, Cyp2d26, Phkg2, Hsd3b7, Atp5pb, Kcnq1, Gnat1, Cdadc1,
Apoc1, Il4, Mir1a-2, Ier3, Gfi1, Pgls, Avpr1a, Gba1, Pex2, Gclc, Dhtkd1, Csl, Pdk1, Got1, Aldh8a1, Kat2a, Ces1d, Sirt1, Dcakd, Cyp2r1, Nr1h3, Cyp3a13, Cmpk1, Gatd1, Uggt2,
Inppl1, Fech, Fabp5, Ctps2, Ptges3l, Cyp3a41a, Me1, Oxsm, Prkar2b, Pnlip, Tlr2, Cyp4b1, Gsta1, Creb1, Dctd, Gk5, Agt, Mir423, G6pdx, Cyp2c37, Fads1, Gimap7, Man2c1, Gnpda1, Lcat,
Cyp2a4, Aldh3a2, Aox1, Cyp51, Egln2, Synj2, Cyp2j8, Mst1, Pth1r, Fdx1, Xpo4, Snord35a, Agtr1b, S100a1, Tafazzin, Sult2a8, Cyp2c65, Rgn, Mir143, Ipmk, Acer1, Adh4, Fh1, Aldob, Fabp6,
Fgf15, Fignl1, Cp, Gcdh, Chst1, Akr1c14, Gm45837, Mup2, Coq9, Ahcy, Oaz1, Nudt18, Man1c1, Ptgr2, Acadsb, Mthfd1, Mcat, Cyp3a44, Pdpr, Epm2aip1, Uckl1, Coq2, Gm4952, Acot11, Ampd1,
Bckdha, Pck1, Azin2, Actn3, Abcd1, Cnp, Mpc2, Hlcs, Pklr, Rrm1, Fah, Myc, Aasdh, Hrh3, Gabrb3, Atp6v1b2, Bdh1, Hspa8, Slc19a2, Auh, N6amt1, Atp6v1a, Fbn1, Nudt15, Idi1,
Cryl1, Cd74, Synj1, Adss2, Fmo4, Pex13, Ndufv2, Ptgdr, Avpr1b, Mecp2, Aldoa, Htt, Crtap, Wnt4, Napepld, Glb1l3, Htr2a, Sp7, Ppara, Slc2a8, Npy1r, Prps1l3, Hnf1a, Cmah, Nos1,
Hgd, Atp5f1d, Slc35b4, Letmd1, Carns1, Kcnj11, Gsto2, Enoph1, Adcy5, Cry1, Acsl1, Dhrs7l, Hmgcs2, Cyp4a14, Insig1, Ndufs5, Scp2, Adcyap1r1, Serpina12, Paics, Abcb11, Gpat4, Ndufs2, Cln6, Gne,
Rdh11, Chka, Slc25a12, Glb1, Ggcx, Fbn2, Yap1, Aldh7a1, Cyp2b19, Cbr4, Ndufb5, Etfa, Malrd1, Nnt, Otc, Itpk1, Kyat3, Fzr1, Npr1, Prox1, Bckdhb, Apoc3, Erlin1, Acot2, Ncoa2,
Dlst, Pgm1, Mdh1b, Fuca1, Eno2, Cyp2w1, Park7, Foxk1, Sqle, Oprm1, Fdft1, Ldha, Gnai3, Nudt2, Lrp2, Esrrb, Abcg3, St6gal2, Sphk2, Ppa2, Atic, Nt5e, Slc2a9, Enpp1, Cyp26c1,
Pfkfb2, Pnp, Oxct2a, Stoml2, Tk2, Hpgds, Ces1c, Ubr4, Gucy1b2, Ednrb, Th, Acer2, Elovl5, Acot7, Hacl1, Upp2, Hdac4, Rab23, Cant1, Cyp2e1, Parp14, Zfp692, 4930438A08Rik, Pth2, Abcc4,
Mfsd2a, Acbd5, Sord, Crtc2, Rdh8, Acaa1b, Pth, Ndufa3, Cbfa2t3, Cyp2c29, Uck2, Otogl, Acox2, Apoa2, Abcc6, Plpp1, Lcmt1, Bglap2, Acsm4, Prkg1, Git1, Nos3, Ndufb6, Dgkq, Nagk,
As3mt, Scd1, Myh7, Ndufs3, Cyp19a1, Idi2, Ces1e, G6pc1, Ghsr, Tm7sf2, Slc5a3, Gapdh, Jmjd8, Ppm1k, Aldh1a7, Zmpste24, Dera, Ak5, Ctps1, Cyp2c67, Syk, Nt5c1b, Acad12, Ces2g, Lep,
Cyp1a1, Lepr, Aspdh, Mpc1, Rundc3a, Acadm, Abcc9, Ptges2, Fgf1, Ndufb2, Slc39a8, Atg5lrt, Mbtps2, Gcg, Cyp4a12a, Nnmt, Aldh1l1, Ces2h, Ddo, Psph, Acsbg2, Ank, Pycr2, Acp3, Aldh3b1,
Galk2, Mir214, Adpgk, Prkn, Slc4a1, mt-Atp6, Sult2a6, Insig2, Fut8, Ilvbl, Adcy4, Serp1, Gucy1a2, Atp1a3, Gad2, Amdhd2, Galt, Ppard, Appl2, Otog, Scd2, Abcd2, Bhmt, Cyp2b9, Pcsk9,
Cygb, Selenon, Pecr, Kbtbd2, Aldh6a1, Akr1c18, Mat1a, Awat2, Lipa, Spr, Ppcs, Kynu, Slc25a22, Fa2h, Opa1, Hpdl, Pibf1, Ndufs8, Folh1, Gad1, Bcl2l1, Mccc2, Nudt5, mt-Atp8, C1qtnf3,
Tk1, Far1, Grhpr, C1qtnf1, Gdf2, Xylb, Sirt2, Ptger2, Kcnma1, Sphk1, Prkaa2, Hspa12a, Sdhc, Prxl2b, Abcd3, Cyp4a31, Tnf, Acsl6, Nt5c2, Cav1, Pde4c, Ppp2ca, Cd36, Sptlc1, Mthfd2,
Parg, Cyp2d11, Aldh1l2, Crat, Fpgt, Ubiad1, Sdr9c7, Gpld1, Gucy2d, Nt5el, Pnpo, Nt5c, Ak4, Cpt1b, Bcl2l13, Ppip5k2, Acat2, Psen1, Ndufb10, Glb1l2, Adck2, Mdh1, Abcc10, Hs3st3b1, Usf1,
Dgat2, Ak3, Cpt1c, Cbr2, Prkag2, Gpt, Tff3, Bcat2, Hmgcs1, Cyp11b1, Fgfr1, Sco1, Elovl4, Cyp4f40, Plek, Elovl6, Gatm, Gmppb, Plpp3, Rptor, Rasl2-9, Prmt3, Galr2, Cartpt, Slc22a12,
Dnph1, Agmat, Ampd2, Arg2, Myog, Macrod2, Nanp, Mpst, Tecr, Pank4, Mmut, Cyp2u1, Ogdh, Pank1, Akr1c20, Lpin3, Trem2, Fggy, Sult2a2, Ndufs6, Amacr, Ndufb1, Dpep1, Dcxr, Amt,
Qprt, Eno3, Flcn, Rdh13, Ahcyl1, Oma1, Gda, Man2b1, Rdh9, Tigar, Extl2, Cyp2c23, Acly, Zfp92, Ptgds, Slc4a7, Papss1, Folr1, Dnm1l, Lipg, Sc5d, Acoxl, Snord34, Acat1, Slc37a2,
Got2, Aasdhppt, Mapk14, Pcca, Uck1, Aldh1a1, Pla2g5, Hectd4, Sgpp1, Cyp4f14, Trex1, Cyp11b2, Gls, Dab2, Gnmt, Far2, Csad, Fdps, Dysf, Slc25a18, Nme4, Sdhb, Ldlr, Cyp2d10, Pmm1,
Pde7a, Cyp2j5, Pdzd11, Cyp2c66, Srebf2, Glo1, Slc4a4, Nme2, Prps2, Aass, Wdtc1, Clcn2, Macrod1, Acsf2, Hprt1, Adcy1, Acot6, Erfe, Alox5ap, Pde4b, Ces2b, Snord32a, Mfsd8, Nadk2, Sucla2,
Atf3, Phka1, Ccdc93, Ppip5k1, Lipt2, Ighe, Mvk, Gstm7, Epha2, Igf2, Mcee, Gpt2, Nags, Tcf7l2, Ahr, Cmpk2, Prxl2c, Ak2, Chlsn, Fabp2, Art2b, Hoga1, Tlr4, Cyp2c50, Ndufb8,
Cyp2b23, Elovl2, Hmgb1, Hadh, Akr1b8, Agtr1a, Slc38a8, Ppp4r3b, Dhodh, Slc25a2, Me2, Stard4, Qng1, Haghl, Gpam, Trim63, Apof, Pnliprp2, Aldoart2, Nmnat3, Ugt1a6a, H6pd, Gmps, Nppb, Dcaf5,
Pdhb, Faxdc2, Tbpl1, Ces1a, Agk, Atp5f1a, Psat1, Nr1h4, Dbil5, Gpd1l, Ptgis, Pdxk, Ugp2, Gip, Sgpp2, Rdh16f2, Ganc, Thrb, Tfap2b, Dlat, Glyctk, Vcp, Cnpy4, Fbp2, Prkag1,
Lpin1, Gde1, Rbp4, Acox3, Impa2, Dglucy, Cthrc1, Pgam1, Srebf1, Adipor2, Nans, Sult2b1, Fancd2os, Spp1, Oard1, Acadvl, Slc25a25, Abcc1, Akr1c13, Soat2, Uggt1, Fasn, Pfkp, Atp1b1, Nudt7,
Lacc1, Abca5, Phyh, Avp, Noxred1, Pptc7, Hk1, Ola1, Gpr146, Ptger4, Foxk2, Igfbp4, Rpia, Slc17a1, Cyp3a16, Abhd4, Noct, Eno1, Sptssb, Dctpp1, Cyp2a12, Ncf2, Pdss1, Tysnd1, Oat,
Ebp, Filip1l, Adora2b, Idh2, Marchf6, Fmo2, Cln8, Ndufb11, Nr5a2, Idh3b, Atp5f1c, Pgk1, Itpkc, Pmaip1, Fitm2, Ndufv3, Sds, Pts, Dld, Blvra, Pde5a, Acsbg3, Sardh, Glul, Gfpt1,
Inpp5a, Edn1, Samhd1, Etfdh, Decr2, Cyp2c38, Adipor1, Map2k1, Tgds, Hao2, Pcx, Sult2a3, Cyp2c55, Ndufa1, Sec14l2, Mthfr, Gstm4, Vnn1, Ahcyl2, Acnat1, Mgat4a, Rdh10, Scd3, Suclg2, Pde4d,
Ada, Pla2g1b, Entpd2, Cd101, Pdhx, Parp1, Insr, Acot4, Sik1, Ero1a, Prpsap1, Uprt, Adcy9, Cyp4f18, Pkm, Acad8, Upb1, Ndufs7, Pde8b, Xpc, Cyp24a1, Nkx1-1, Miox, Bco1, C1qtnf12,
Adcyap1, Dhdh, Baat, Blmh, Entpd6, Cyp4a10, Mgst2, Cop1, Acot5, Hsd11b2, Uros, Npc1, Gart, Atp6v1b1, Ostn, Adi1, Pid1, Sarm1, Mup4, Acad9, B3galnt2, Gk2, Zbtb20, Fahd1, Gmds,
Abat, Bpgm, Itpa, Gfus, Hibch, Phgdh, Itpkb, Nudt3, Ceacam2, Hsd17b8, Adcy6, Ehhadh, Slc25a42, Ak9, Ndufc2, Obp2a, Gpihbp1, Lipc, Cyp2j6, Entpd5, Aspa, Rdh7, Ggt1, Rdh12, Idh1,
Lpl, Dkk3, Gstz1, Mtap, Gucy1a1, Eif6, Asah1, Agxt, Man2a1, Lonp2, Uox, Ccdc92, Sirt4, Rdh19, Umps, Apip, Kat2b, Man2b2, Adtrp, Gapdhrt2, Lias, Ptpn2, Hdc, Flad1, Sirt6,
Tsku, Pnkd, Bmp5, Sult1c1, Aig1, Rhoq, Hao1, Rbp1, Bloc1s6, Adcy3, Dpep2, Ins1, Coq4, Slc22a13, Aldh1a3, Ppp1r3e, Sult1b1, G6pc2, Pam, Arg1, Hacd1, Srr, Eci1, Impa1, Enpp3,
Ncor1, Fabp4, Gars1, Slc35c1, Rest, Ces2c, Ces2e, Vdac1, Crot, Atp5po, Cubn, Nox4, Ncf1, Asah2, Nampt, Haao, Pfkfb3, Pnpla8, Tspo, Pdk2, Clstn3, Atp5mc2, Slco1a6, Nfe2l1, Cyb5a,
Hsd11b1, Ldhc, Sult2a7, Il6, Thtpa, Nppa, Hadhb, Hpca, Tmem135, Echdc2, Pfkm, Chst15, Sirt5, Pla2g3, Hk3, Fuca2, Star, Pmp22, Pnpla2, B4galnt2, Hal, Idh3a, Cs, Pmm2, Adsl,
Pah, Acss2, Ankrd23, Gdf15, Eif2ak3, Prkag3, Rdh5, Pdk4, Gckr, Prodh2, Itpka, mt-Nd6, Foxo1, Ldhal6b, Uxs1, Pfkfb1, Tdh, Sdhd, L2hgdh, Pdxp, Adnp, Aldh1b1, Arl2, Ptger3, Cyp2b10,
Pcbd2, Cat, Adk, Fmo5, Cyp7a1, Hs3st3a1, Cel, Cbr1b, Tph1, Sigmar1, Brca1, Enpp5, Slc17a3, Arrb1, Acsm1, Lrp1, Pgm2, Gapdhs, Camp, Mlxipl, Ces1f, Angptl3, Ces1b, Gpd1, Hsd17b1,
Qdpr, Myh3, Cyp27a1, Nisch, Lmf1, Naprt, Slc27a1, Ptgr1, Gnpnat1, Cbr3, Tph2, Gstm2, Nat8l, Paqr3, Fkrp, Gtpbp1, Slc25a19, Dpys, Plpp2, Ogt, Sptlc3, Ndp, Fmo1, Gdpd1, Nos2,
Ippk, Dhrs3, Trp53, Plcg2, Mpi, Bmp6, Gmppa, Dyrk2, mt-Nd2, Ceacam1, B4galt1, Pnpla3, Kmo, Upp1, Acad10, Hint1, Pou1f1, Mgat1, Rtn4ip1, Nadk, Acer3, Coq7, Acsl3, Alox5, Nudt17,
Gprc6a, Akt2, Snord33, Ctns, Dapl1, Kdm3a, Ndufa10, Ndufb3, Oxct2b, Gmpr2, Bcat1, Adh5, Acad11, Lta4h, Dbt, Cox6b2, Afmid, Akt1, Acsm5, Rora, Tyms, Nmrk2, Entpd3, Phkb, Sult2a4,
Cmas, Ndufb7, Slc37a4, Apob, Cyp2j7, Pla2g4f, Myo5a, Slc2a6, Atp5mg, Slc19a3, Cnr1, Cyp39a1, Ido2, Cyp2j12, Aoah, Pde8a, Antkmt, Rpe, Mdh2, Nr3c1, Edn2, Cyp2j11, Atp5pd, Stat3, Pmvk,
Srd5a2, Plpbp, Cyp26a1, mt-Nd3, Cyp21a1, Cyp2f2, Naxe, Oas1f, Dguok, Aco1, Gclm, Csgalnact1, Adh6a, Dut, Pnp2, Gucy2c, Ggt5, Gapdhrt, Gstp1, Acot12, Hacd4, Ctdspl2, Inpp4a, Ep300, Prps1l1,
Stard3, Lao1, Pon1, Kif12, Ddit4, Cyp4a29, P2ry6, Pdha2, 4933405O20Rik, Nqo1, P4ha1, Pde10a, Atp5if1, Cebpa, Ndufb4, Cda, Dhcr7, Pgd, Btd, Ces2f, Pck2, Atp5mc1, Nmnat1, Dip2a, Acot9,
Por, Carnmt1, Pycr3, Ppp1r3b, Scly, Dkkl1, Dgat1, Pde7b, Lss, Tecrl, Abcc2, Bola3, Smpd1, Hacd2, Ppp1ca, Tnxb, Mlycd, Acads, Aldh2, Ppargc1a, Atp5pf, Fdxr, Mars1, Cacnb4, Pltp,
Nudt14, Atp2b4, Cpt1a, Gsto1, Nupr1, Pals2, Bdh2, Tpk1, Hpd, Ppcdc, Gper1, Ndufa12, Twist1, Gnpda2, Gale, Hpgd, Carmil1, Cbr1, Rimkla, Dhrs4, Cyp2a5, Slc25a16, Asl, Decr1, Gstm1,
Nt5m, Ppp4r3a, Alox8, Slc27a4, Ankrd26, Atp5me, Uroc1, Ip6k2, Mrs2, Onecut1, Cmtm2a, Nt5c3, Oas1h, Dhrs9, Gucy2f, Grk3, Slc25a17, Ins2, Scap, Snai2, Pdha1, Ntsr1, Nudt12, Gucy1b1, Sdha,
St3gal1, Angptl4, Tnfsf4, Fads2, Ces1h, Ppp1r3g, Pla2g4d, mt-Nd4l, Lipe, Cyp2j9, Rimklb, Adcy7, Vkorc1, Ttr, Faah, Lrp5, Brat1, Ugt2a3, Uchl1, Ero1b, Bglap, Sfxn1, Mtarc2, G6pc3, Npc1l1,
Pten, Cps1, Oasl2, Nr1d1, Bad, Alox12e, Gba2, Hacd3, Rrm2, Atp5mf, Fam3a, Dhcr24, Ak1, Mtor, Alkbh7, Shmt2, Grk2, Sult1e1, C1qtnf9, St6gal1, Ndufa2, Khk, Esd, Pde4a, Irs1,
Ptafr, Efl1, Hkdc1, Acsm2, Ndufa11, Ucp2, Fabp3, Rorc, P2rx7, Entpd8, Peds1, Mgst3, Cyp2s1, Mapk1, Pipox, Ptges3, Ndufc1, Pank3, Icmt, Pnliprp1, Gcat, Gpi1, Atp5f1b, Renbp, mt-Nd1,
Ugdh, Lpcat3, Urad, Nr1h2, Aldh4a1, Aldh18a1, Akr1b7, Dhrs7, Mtcl2, Hsd17b12, Tktl2, Nucb2, Entpd1, Sptssa, Eci2, Nudt16, Pik3ca, Hibadh, Hsd17b7, Sdsl, Pdss2, Adh6b, Ndufa6, Kars1, Slc27a5,
Nme9, Slc16a1, Pex7, Hsd17b14, Ptgs2, Fbp1, Ass1, Tpi1, Hsd3b1, Sfxn3, Daglb, Cyp8b1, Errfi1, Dbi, Ftcd, Mri1, App, Il3, P4ha2, Wdr5, Rdh16, Cyp2d9, Slc23a2, Uap1, Cftr,
Slc25a13, Aldoc, Acsf3, Pex5, mt-Nd4, Atpsckmt, C1qtnf2, Anxa1, Mttp, Hk2, Slc39a14, Mthfsl, Gmpr, Fcer1a, Nsdhl, Degs2, Apoe, Echs1, Hsd17b4, Etfbkmt, Gpr87, Comt, Man2a2, Cyp4a30b, Mvd,
Msmo1, Slco1a1, Akr1c6, Adhfe1, Macroh2a1, Acot3, Acss1, Dhfr, Ldhd, Atp8b1, Tdo2, Slc25a51, Oga, Ddb1, Hfe, Them5, Gstp2, Crabp2, Pon3, Cfh, Impdh2, Fgf23, Nadsyn1, Alpl, Mtarc1,
Nme7, Cyp2t4, Gdpgp1, Echdc3, Cdo1, Slc16a12, Cd244a, Plcd1, Fcsk, Amdhd1, Got1l1, Echdc1, Clk2, Ch25h, Acaa2, Pals1, Taldo1, Rdh14, Pfkl, Tbxas1, Aadat, Oas1a, Urod, Ndufa8, Lrrk2,
Guca2b, Gstp3, Xdh, Entpd7, Cyp2d34, Qki, Mir1a-1, Cacna1h, Elovl3, Nmrk1, Akr1d1, Elovl7, Cyp4a12b, Guca1a, Ces2a, Acsl5, Arpp19, Apoa4, Mtln, Acadl, Dck, Scnn1b, Slc5a6, Cyp4f13, Dhrs2,
Cyp11a1, Pip4p1, Fads6, Fuom, Sgpl1, Pgm3, Dnajc30, Cyp2c54, Ip6k3, Kyat1, Tat, Pgam2, Fpgs, Mir199a-2, Olah, Oas1e, Slc45a3, Ivd, Nmnat2, Abca2, Oxct1, Apon, Plp1, Atcay, Pdk3,
Gamt, Nudt10, Mthfd1l, Glb1l, Fgfr4, Armc5, Npr2, Cyb5r4, Sephs2, Gls2, Ndufv1, Cyp4a32, Cox11, Sephs1, Gfpt2, Akr1a1, P2ry1, Bend3, Cyp17a1, Akr1c12, Mid1ip1, Acox1, Naxd, Dbh, Sult2a5,
Ccdc3, Saa1, Plaa, Impdh1, Nln, Plcb3, Aco2, Nudt19
